# MYF6 (myogenic factor 6)

Organism: Homo sapiens
Source: ChEA3 tissue library, retina
Content: genes co-expressed with the factor in samples of this tissue

Co-expressed genes (300):
MYL2, MYH2, TCAP, TNNI2, MYL1, MYH7, MYBPC1, NRAP, ASB5, MB, STAC3, TNNC2, TNNT3, SMPX, ACTA1, AC011513.3, RP11-100N3.2, MYH3, MRPS18CP4, MYL11, RP11-94P11.3, OR5B3, MYH13, CKM, ACTN2,
EIF4HP2, RP11-284L19.1, MYOZ1, MYL10, MYH15, MYH4, RP11-811J10.1, RP11-489M13.3, IGKV3-7, UNC45B, CSRP3, TBX15, MYOT, KLHL41, MYH1, MYF5, NEB, IGHV3-71, OR5AL1, FUT6, COX6A2, IGHJ2, CMYA5, CALCP, VN1R91P,
AC139085.2, HMGN1P5, ENO3, RP11-21C4.5, XIRP1, COLQ, RP1-85D24.2, STATH, SCN4A, CASQ2, PPP1R3A, TXLNB, IGKV1D-16, HSPD1P18, ACTC1, TNNT2, MYOZ2, TRBJ1-3, TBC1D3D, TBC1D3E, DES, IGHV3-47, PRAMEF7, MYH7B, LDB3,
MYH6, STYXL2, MUSTN1, RP11-158I9.1, AMPD1, SLC49A3, ATP2A1, TNNI1, OAT, TRBV12-1, GTF2F2P2, IGLV2-18, FABP4, IGHJ3, TBC1D3C, RP11-19J5.1, DUSP13B, TRBVB, MYLK4, MUC20P1, AC010655.1, ANKRD23, MYOM1, RAB41, CTXN3,
TRAJ4, SRL, ABRA, KLHL40, OR4N3P, ADAM24P, SH3BGR, DUSP29, IGHV1OR15-1, RP11-294C11.4, MT-ND4, ALX4, GARIN1B, OVCH2, PLVAP, IGLV8-61, FHL1, FITM1, OR4K13, PPDPFL, TRDV2, IGLL5, VN1R1, CHRNE, MYO18A,
SMYD1, LMOD2, OR7D1P, ADH1C, FMO7P, GPR25, TRBC1, MYL5, MICF, RPL9P33, RPS17P15, FGD3, IGLV3-27, RSKR, FAM90A3, FLT1P1, DCST2, RPS23P8, IGHA2, RP4-539M6.18, RP11-379K17.2, RP11-666A8.11, TRMT112P4, IGLC1, IL3RA,
RP11-810K23.9, ORM2, RP11-157G21.2, LY6L, RP11-320A16.1, ASB10, MYOZ3, HJV, TRAF1, CASQ1, RP4-620E11.5, RP11-328L11.1, APOBEC2, AC124944.4, HRC, RP11-752G15.4, GPAA1P1, GLYATL3, IGLV11-55, RP11-166B2.9, RP11-680G24.7, RP11-958N24.4, KLKB1, PSMD10P3, CAV3,
RP11-1180F24.1, UQCRC2P1, MSMB, KBTBD13, RP11-1134I14.6, ADPRHL1, CH17-224D4.1, NPY6RP, GPR84, RIPK1, MPTX1, RP11-69M1.1, LENG8, STMN1P1, COL24A1, HPRT1P2, RP11-481E4.1, UBR2, SNRPCP1, TBC1D3I, RP11-753C18.8, GIPC3, BIN1, CCL14, RP11-934B9.3,
CHKB-CPT1B, IGKV2-24, YJEFN3, RYR1, MYOG, HMGN2P36, RP11-366M4.8, LCN6, CA3, JMJD6, DNAJA4, AC073621.2, RP11-63A23.2, TRBJ2-2, GNGT1, PLCD4, NDUFA5P10, SLITRK2, PRSS38, CKMT2, ACTL9, CORO6, RP11-409C19.2, AF228730.8, LRRC52,
IGIP, AC009961.5, LMOD3, RPL7P3, HSPB7, IGKV6D-21, IGHJ5, COQ8A, INSL5, TRDN, SYNPO2, DEFB134, FAIM, CH507-9B2.9, RP11-726G1.1, AP3B2, SAFB2, IL31, KCNJ10, GOLGA3, ZMYND19, KCTD7, RP11-203P23.2, TBC1D3, TRAJ8,
TBC1D3P1, UBAP1L, GIMAP1-GIMAP5, RP11-411B10.4, CPT1B, RP11-155G14.1, NDRG2, MT-ND4L, TMOD1, RP11-129H15.1, RP3-522D1.2, RP11-109P14.2, ARL5AP3, PIP, SYNPO2L, AC019185.2, TIPE2, EZH1, ATP1A2, DQX1, MT-ND3, DLG4, IGHV1-24, RPL7L1P5, MFGE8,
OR2W4P, PLA2G2A, CFAP144P2, PPTC7, OPN1MW3, CFAP44, USP12, GOLGA7B, RP11-89C3.2, CNGB1, CROCCP3, SDAD1P2, RP11-392E22.9, RP11-363I22.3, RPS12P10, ABCA7, AC108039.3, TRIM54, CEP164, ECHDC2, IGKV2-30, CACNA1S, EFHD1, RP11-795F19.5, PPP3R1
